Organism: Rattus norvegicus
Source: MSigDB C2, Enrichment Map gene sets
Note: members projected from human orthologs

Genes (13):
Gna12, Gna13, Gnai1, Gnai2, Gnai3, Gnao1, Gnaz, Mapk1, Mapk3, Plcg1, Rhoa, S1pr4, S1pr5

Pathway: PID_S1P_S1P4_PATHWAY
